Organism: Vibrio natriegens ATCC 14048
Source: iModulonDB, dataset precise104
Method: independent component analysis of an RNA expression compendium
Expression variance explained: 0.54%

Member genes:
- PN96_RS13230: bifunctional 4-hydroxy-2-oxoglutarate aldolase/2-dehydro-3-deoxy-phosphogluconate aldolase [Carbohydrate transport and metabolism]
- PN96_RS13235: GntP family permease [Amino acid transport and metabolism]
- PN96_RS13240: gluconokinase [Nucleotide transport and metabolism]
- edd (PN96_RS13245): phosphogluconate dehydratase [Amino acid transport and metabolism]
- PN96_RS19555: gluconokinase [Carbohydrate transport and metabolism]
- PN96_RS19560: TRAP transporter large permease subunit [Secondary metabolites biosynthesis, transport, and catabolism]
- PN96_RS19565: TRAP transporter small permease subunit [Secondary metabolites biosynthesis, transport, and catabolism]
- PN96_RS19570: TRAP transporter substrate-binding protein [Secondary metabolites biosynthesis, transport, and catabolism]

iModulon: GntR iModulon
Regulator: GntR
Function: Gluconate utilization
Category: Carbon source utilization
Overlap with the known regulon: precision 50%, recall 80%
